Organism: Caenorhabditis elegans
Source: WormEnrichr library KEGG 2019
Set type: genes taking part in a curated pathway

Genes (29):
- atf-4 (Transcription factor atf-4 homolog)
- atg-5 (Autophagy-related protein 5)
- atg-9 (Autophagy-related protein 9)
- bec-1 (Beclin homolog)
- daf-16 (Forkhead box protein O)
- dct-1 (NIP3 homolog)
- fis-2 (FIS1-related protein fis-2)
- fzo-1 (Transmembrane GTPase fzo-1)
- hif-1 (Hypoxia-inducible factor 1;PAS domain-containing protein)
- jnk-1 (Stress-activated protein kinase jnk-1)
- kgb-1 (GLH-binding kinase 1)
- kgb-2 (Stress-activated protein kinase JNK)
- kin-10 (Casein kinase II subunit beta)
- kin-3 (Casein kinase II subunit alpha)
- let-60 (Ras protein let-60)
- lgg-1 (Protein lgg-1)
- miro-1 (Mitochondrial Rho GTPase 1)
- pdr-1 (E3 ubiquitin-protein ligase parkin;RBR-type E3 ubiquitin transferase;Ubiquitin-like domain-containing protein)
- pek-1 (Eukaryotic translation initiation factor 2-alpha kinase pek-1)
- pgam-5 (Serine/threonine-protein phosphatase Pgam5, mitochondrial)
- pink-1 (Serine/threonine-protein kinase pink-1, mitochondrial)
- rab-7 (Ras-related protein Rab-7a)
- ras-1 (R-RAS related)
- ras-2 (R-RAS related)
- src-1 (Tyrosine protein-kinase src-1)
- tbc-14 (TBC1 domain family member 15)
- tomm-7 (Mitochondrial import receptor subunit TOM7 homolog)
- usp-50 (ubiquitinyl hydrolase 1)
- Y67D2.2 (Ubiquitin carboxyl-terminal hydrolase)

Gene set: Mitophagy
